Set: TG(18:2(9Z,12Z)/20:0/20:5(5Z,8Z,11Z,14Z,17Z))
Species: Homo sapiens
Database: Harmonizome dataset HMDB Metabolites of Enzymes
Link: http://www.hmdb.ca/metabolites/HMDB52467
Set type: metabolite
Association: protein-metabolite associations by manual literature curation
Measurement: association by literature curation

Genes (34):
PNPLA4, DGAT1, CPT2, MTTP, LIPA, MGLL, CEL, CPT1A, PNLIPRP2, APOA4, PNLIPRP1, LPL, LIPG, SLC27A1, APOA1, LIPC, MOGAT1, APOA5, CPT1B, APOE, APOB, LIPF, PLB1, LIPE, PNPLA3,
MOGAT2, APOC3, PNLIP, CETP, CD36, P4HB, MOGAT3, DGAT2, CES1
